Dystrophic Cardiac Calcinosis MP:0002837
Mus musculus, Enrichr library MGI Mammalian Phenotype Level 4 2024

Set type: genes associated with a phenotype
Resource: http://www.informatics.jax.org/

Genes (13):
Ccn3 Des Dmd Dnm1l Galnt3 Gstz1 Mybpc3 Myh6 Myl2 Pik3r1 Scg5 Sgcd Slc2a4
